Organism: Candida albicans SC5314
Source: Gene Ontology annotations
Aspect: biological process
Evidence codes: IBA biological aspect of ancestor

Genes annotated directly (2):
- PTC1 (type 2C protein phosphatase): involved in, IBA
- CPP1 (tyrosine/serine/threonine protein phosphatase): involved in, IBA

Further genes annotated to more specific terms (4):
ASC1, CAALFM_C603380WA, PTP3, RGD1

GO term: negative regulation of MAPK cascade
Any process that stops, prevents, or reduces the frequency, rate or extent of signal transduction mediated by the MAPKKK cascade.
Identifier: GO:0043409
Synonyms: down regulation of MAPK cascade; down regulation of MAPKKK cascade; down-regulation of MAPK cascade; down-regulation of MAPKKK cascade; downregulation of MAPK cascade; downregulation of MAPKKK cascade
Parent terms: is a regulation of MAPK cascade; is a negative regulation of intracellular signal transduction
Regulates: negatively regulates MAPK cascade
Child terms with annotated genes: negative regulation of stress-activated MAPK cascade (3); negative regulation of pheromone response MAPK cascade (1); negative regulation of p38MAPK cascade (4)
